# cis-Golgi network

Organism: Homo sapiens
Source: Enrichr library Jensen COMPARTMENTS
Set type: proteins located in a subcellular compartment
Resource: http://compartments.jensenlab.org/

Genes (46):
- AKAP9 (A-kinase anchoring protein 9)
- ANGEL1 (angel homolog 1)
- AZIN2 (antizyme inhibitor 2)
- B3GAT3 (beta-1,3-glucuronyltransferase 3)
- BCL9 (BCL9 transcription coactivator)
- BET1 (Bet1 golgi vesicular membrane trafficking protein)
- BOK (BCL2 family apoptosis regulator BOK)
- CCN2 (cellular communication network factor 2)
- COG3 (component of oligomeric golgi complex 3)
- COPZ2 (coat protein complex I subunit zeta 2)
- DDHD2 (DDHD domain containing 2)
- ERGIC2 (ERGIC and golgi 2)
- FKTN (fukutin)
- GBF1 (golgi brefeldin A resistant guanine nucleotide exchange factor 1)
- GOLGA2 (golgin A2)
- GOLGA5 (golgin A5)
- GOLGB1 (golgin B1)
- GOLIM4 (golgi integral membrane protein 4)
- GOSR1 (golgi SNAP receptor complex member 1)
- HOOK3 (hook microtubule tethering protein 3)
- IFT20 (intraflagellar transport 20)
- KDELR1 (KDEL endoplasmic reticulum protein retention receptor 1)
- KDELR2 (KDEL endoplasmic reticulum protein retention receptor 2)
- LIMK2 (LIM domain kinase 2)
- LRPAP1 (LDL receptor related protein associated protein 1)
- MAN2A1 (mannosidase alpha class 2A member 1)
- MAP6D1 (MAP6 domain containing 1)
- MPPE1 (metallophosphoesterase 1)
- NUCB1 (nucleobindin 1)
- PHTF1 (putative homeodomain transcription factor 1)
- PIK3R1 (phosphoinositide-3-kinase regulatory subunit 1)
- RAB29 (RAB29, member RAS oncogene family)
- RAB30 (RAB30, member RAS oncogene family)
- RETREG1 (reticulophagy regulator 1)
- SCFD1 (sec1 family domain containing 1)
- SCYL1 (SCY1 like pseudokinase 1)
- SLC35H1 (solute carrier family 35 member H1)
- SLC39A7 (solute carrier family 39 member 7)
- TMED10 (transmembrane p24 trafficking protein 10)
- TMED5 (transmembrane p24 trafficking protein 5)
- TRAPPC6B (trafficking protein particle complex subunit 6B)
- TRIP11 (thyroid hormone receptor interactor 11)
- TRPC7 (transient receptor potential cation channel subfamily C member 7)
- UBXN2A (UBX domain protein 2A)
- YIPF3 (Yip1 domain family member 3)
- YIPF6 (Yip1 domain family member 6)
